Phenotype: decreased histone H3-S10 phosphorylation during vegetative growth
Species: Schizosaccharomyces pombe
Database: PomBase single-locus phenotype annotations
Description: A cellular process phenotype observed in the vegetative growth phase of the life cycle in which histone H3-S10 phosphorylation is decreased.
Identifier: FYPO:0008183
Parent terms: is a abnormal histone phosphorylation during vegetative growth

Genes whose perturbation gives this phenotype (2):
- alp13 (Clr6 histone deacetylase complex, chromodomain subunit Alp13/Eaf3): alp13delta (deletion, Western blot assay) PMID:12773392
- prw1 (histone chaperone, Clr6 and Rpd3L complex subunit Prw1): prw1delta (deletion, Western blot assay) PMID:12773392
